Organism: Mus musculus
Source: Mouse Genome Informatics, Mammalian Phenotype annotations of single-gene genotypes

Genes whose perturbation gives this phenotype (5):
- Ank (progressive ankylosis): Ank<ank>/Ank<ank> PMID:1659102
- Bmal1 (basic helix-loop-helix ARNT like 1): Bmal1<tm1Bra>/Bmal1<tm1Bra> PMID:15739187
- Enpp1 (ectonucleotide pyrophosphatase/phosphodiesterase 1): Enpp1<ttw>/Enpp1<ttw> PMID:7344126; Enpp1<tm1Gdg>/Enpp1<tm1Gdg> PMID:12817751
- Npr3 (natriuretic peptide receptor 3): Npr3<stri>/Npr3<stri> PMID:10468599
- Slc29a1 (solute carrier family 29 (nucleoside transporters), member 1): Slc29a1<tm1Msg>/Slc29a1<tm1Msg> PMID:27237608

Phenotype: calcified intervertebral disk
pathologic deposition of calcium salts in one or more intervertebral disks
Identifier: MP:0004685
Synonyms: calcified intervertebral disc; calcified intervertebral discs; calcified intervertebral disks
Parent terms: is a abnormal intervertebral disk morphology
